Agenesis
Homo sapiens, Harmonizome dataset DisGeNET Gene-Phenotype Associations

Link: https://www.disgenet.org/browser/0/1/0/C1261251
Set type: phenotype
Association: gene-phenotype associations curated from genetic association studies
Measurement: genetic association by data aggregation from genome-wide association and other genetic association studies

Genes (21):
PGAP3, ARHGAP29, DDX59, TUBB3, STRA6, BMP4, NECTIN1, NAA10, MSX1, BLM, NEK1, FGF3, TP63, CDH1, BCOR, IRF6, EDA, RIPK4, DLG1, B3GLCT, DLX4
